Organism: Homo sapiens
Source: Harmonizome dataset CTD Gene-Chemical Interactions
Set type: chemical
Association: gene-chemical associations by manual literature curation
Measurement: association by literature curation

Genes (27):
CASP8, DIABLO, ABCC2, CYP2C8, ABCB11, RHOA, ABCG2, IL6, CYP3A4, F2, TNNI2, PPARA, NR1I2, BMP2, FGF2, CCL2, CASP9, MB, RXRA, CXCL8, ABCB1, CASP3, RAB4A, NR1I3, SREBF1,
ENTPD1, SLCO1B1

Set: cerivastatin
(3R,5S)-3,5-dihydroxyhept-6-enoic acid in which the (7E)-hydrogen is substituted by a 4-(4-fluorophenyl)-2,6-diisopropyl-5-(methoxymethyl)pyridin-3-yl group. Formerly used (as its sodium salt) to lower cholesterol and prevent cardiovascular disease, it was withdrawn from the market worldwide in 2001 following reports of a severe form of muscle toxicity. (Chemical Entities of Biological Interest Ontology, CHEBI_3558)
Link: http://ctdbase.org/detail.go?type=chem&acc=C086276
